Organism: Homo sapiens
Source: Orphanet rare diseases and associated genes

Associated genes (1):
- NEUROG3 (neurogenin 3): disease-causing germline mutation(s) (loss of function), PMID:16855267

Disease: Enteric anendocrinosis
A very rare genetic gastroenterological disease characterized by severe malabsorptive diarrhea (requiring parenteral nutrition and disappearing at fasting) due to a lack of intestinal enteroendocrine cells. It is associated with early-onset (within the first weeks of life) dehydration, metabolic acidosis and diabetes mellitus (that can develop until late childhood). Patient may display various degrees of pancreatic insufficiency that does not explain diarrhea, as it is not reduced with pancreatic enzyme supplementation. Central hypogonadism (developing in the second decade), as well as an association with celiac disease have been reported.
Identifier: ORPHA:83620
Parent terms: is a Congenital enteropathy involving intestinal mucosa development
